Organism: Macaca mulatta
Source: Gene Ontology annotations
Aspect: molecular function
Evidence codes: IBA biological aspect of ancestor; IEA electronic annotation

Genes annotated directly (4):
- EXOG (exo/endonuclease G): enables, IBA; IEA
- FAN1 (FANCD2 and FANCI associated nuclease 1): enables, IEA; IBA
- FEN1 (flap structure-specific endonuclease 1): enables, IBA; IEA
- TRIR (telomerase RNA component interacting RNase): enables, IBA; IEA

Genes annotated directly: enables, IEA (4):
DCLRE1B, DCLRE1C, XRN1, XRN2

Further genes annotated to more specific terms (8):
PLD4 MGME1 CPSF3 DCLRE1A PLD3 EXO1 EXO5 DCP2

GO term: 5'-3' exonuclease activity
Catalysis of the hydrolysis of ester linkages within nucleic acids by removing nucleotide residues from the 5' end.
Identifier: GO:0008409
Parent terms: is a exonuclease activity
Child terms with annotated genes: 5'-3' RNA exonuclease activity (6); 5'-3' DNA exonuclease activity (8)
